Factor: QSER1 (glutamine and serine rich 1)
Species: Homo sapiens
Database: ChIP-Atlas target genes
Method: ChIP-seq peaks within 1 kb of the transcription start site, averaged over public experiments; at most 1,000 genes are listed

Genes ranked by mean peak score (1000):
MARCHF6, TTC21B, C1QTNF6, WDFY1, PALLD, LINGO2, PCDH9, GALM, COMMD8, PTK7, GXYLT2, DAP, CST3, ZNF432, GNG12, RABEP1, SEZ6, KMT2A, TBL1X, CAMK1D, LYST, SSBP2, CLIP2, MEX3A, LMNA,
TUT4, AP3B1, NCOA6, POFUT3, ZNF609, STEAP2, MED13L, RAPGEF5, BMP1, WWC2, GAP43, SALL2, AXL, CXXC4, UNC5B, OCEL1, SPTBN1, DNAJB12, DOK4, HTR1B, PCSK1, COMMD3-BMI1, COMMD3, SLC6A15, TJP3,
KANSL3, BMF, ZNF710, RPP40, BEND5, ERBIN, RANBP17, TBKBP1, FZD1, MITF, DRAP1, C11orf68, INAFM2, C2CD4C, MAD1L1, TRNAU1AP, CCDC83, NFAM1, KDM7A, RRM1, HSPB1, MRPS23, SMYD2, FAM20B, UBQLN4,
LAMTOR2, CELSR2, NXNL2, MYCBP2, ETS1, GPR158, TSPAN4, SLC10A7, LPIN1, LDB2, GLI3, KMT2C, KLHL21, MEMO1, CD177, SLC37A2, DNMBP, EED, GPAT4, ZMIZ1, TNFSF11, NMRK2, IFI27L2, DST, ABI2,
CDKN2A, SENP7, IRF2, E2F4, PYDC5, IFI16, RBMS2, TMEM178A, HEXB, ZNF521, TRABD2B, UBE2K, PPP2R3A, SLC35D1, PAK5, COL5A1, RIMBP2, STMN3, SREBF2, ITPRIP, CAPS2, WWOX, RBFOX2, CD47, ANAPC4,
BAZ2B, LMO4, FUT1, TNRC6B, MEX3B, NT5C2, HTR1D, SLC6A1, PLXDC2, EREG, TRAPPC3, GLYATL1, PHF7, BAP1, CROCC, NRXN2, SV2A, TM2D1, FOXP4, DOC2A, SLC8A2, MARCHF4, CADM3, VPS26A, PKN2,
SAMD14, PPP6R1, CASZ1, ADGRL3, ODAD2, PHF23, PHF21A, DDX59, SCAMP1, ASXL1, HNRNPA2B1, CBX3, ZFAND3, ZDBF2, ZNF462, SERPING1, CDC42SE2, TUT7, C1orf53, APRT, DSC2, ZNF136, INTS10, DCLRE1B, AP4B1,
SCN9A, NFATC4, ARHGEF2, GFY, RNF43, CHST11, B4GALT5, KCNAB2, RNF114, SNX33, STAG1, GAPDH, TRAPPC9, VAT1L, FAM168A, KLLN, HCFC1, EPS15, PXMP2, POLE, AHCTF1, TEX2, SMARCD2, RBPMS, PARVA,
FUT2, UROD, HECTD3, LPCAT4, HRH2, PRRC2B, MAP1B, EFHB, REL, SAMD11, WDHD1, SOCS4, ECE1, PTEN, RNF175, DPP3, SYTL2, BCORL1, FOXN3, DLX6, INO80C, PSMA1, HEATR5A, LRATD2, CENPS-CORT,
CENPS, CMBL, PRDM15, SCMH1, TOB1, RBAK-RBAKDN, RBAK, PTPRK, KCNJ4, STAT3, SIX2, ZKSCAN8, NPTN, NPAS4, RBPJ, YBX3, PDK2, IGDCC3, PIAS4, THPO, CHRD, SFSWAP, GASK1A, RANBP9, DCBLD2,
ATXN7L2, RBM47, ZNF878, NMRAL1, HMOX2, SEC11C, SOCS2, MON1A, ITGB1BP1, CPSF3, NLRX1, SOBP, TCF12, SNCB, EIF4E1B, ACVR2A, PLA2G10, FERD3L, STX5, SNTB1, ADAMTS2, AKT3, NEBL, ZNF613, FNDC3B,
TP73, IGFBP6, PSD2, TSKU, ZNF764, OPCML, SPSB2, CTTNBP2, OSBPL1A, SREK1, ZNF138, PAX7, EFNB3, C10orf67, LRFN5, ADGRL4, SYTL1, APOB, AFG2A, NUDT6, AP2A2, CA11, RAB26, EEF1A1, CD320,
WWP1, RARG, LRP12, PAN3, PITPNM3, SP6, PPP3CB, MCOLN1, PTCD1, CPSF4, DNAH2, LRP6, RAB39B, ALX1, NIPAL4, EHD3, CAPN14, LDHA, JARID2, CCDC69, INTS4, CELF4, ITPKC, COQ8B, MAP7D1,
TLK1, SMURF1, PDE4A, SMO, ADGRL2, SH3PXD2A, PCDH17, PXK, TGFBI, SYT7, ACIN1, ARHGEF7, DPYSL3, FYN, HDHD3, CLOCK, GRK3, GPR162, CTIF, MMP16, HYOU1, TUFT1, MAGI1, CUL2, RORB,
ETS2, VPS13D, MBD6, EPN3, NOTCH3, RASSF2, FEV, SQSTM1, BAZ2A, TBC1D14, SNX15, ARID3A, BRSK1, TRIM11, SRRM4, ADGRL1, GH1, AHDC1, POU3F2, RGL2, PUSL1, ACAP3, RNF187, ZNF747, LRRC4B,
CRB1, CDC42EP3, ATL2, E2F6, CERKL, CPT2, BIN3, BIN1, MSX1, SLC39A11, KDSR, WNT2B, SMG7, ARHGAP5, TEAD1, CRTAC1, AMOTL1, ARID1A, PLCH1, ZW10, CCDC12, SLC26A6, FLYWCH1, WLS, PLEKHG3,
MFAP2, ZNF48, ARMH3, PPP1R1B, TMPRSS2, HAUS4, ARHGEF25, EFNA4, NF1, PPP2R5B, CELF1, FOXK2, SETDB1, RGS3, DCP1B, TMOD1, SYT2, MGAT4B, ADPGK, PTPRD, RNF121, LOC100133315, CCDC15, ERAP1, YARS1,
S100PBP, PRCD, RESF1, SIDT2, MAPRE2, ATN1, ROBO1, SOX5, PLCB4, INO80, PCDHAC2, LNPEP, WSB2, PLAU, TBL1XR1, SHANK1, INPP5B, HSPG2, SEMA5B, TMEM121B, NCKAP5L, PHC1, CA14, RELA, IKBKE,
SF3A1, CCDC157, POM121, SMAD2, HEMK2, HES7, LHFPL6, GCM2, CEP170B, PAK3, WDR81, HIPK1, CCDC106, PDE8A, NUP155, FZD2, ZFR, MSRB3, QRICH1, NFATC3, UCKL1, AP1S1, TSEN54, LSR, CASKIN2,
NOL4L, MTUS1, ZFHX3, ECT2, SPACA6, SP8, TNS1, PLEKHG5, TAGLN2, DPP10, SLC7A2, CADPS, USP3, ATR, PHOX2A, JADE1, VPS72, NAV2, PELI2, COL13A1, ALX4, IQCE, ZDHHC21, HOXA4, CAMK4,
PRPF40A, ARL6IP6, NSD3, CCNG2, FAM156B, FAM156A, NTNG1, ZSCAN10, SSH2, EFCAB5, DDIT4, DTX4, CHMP5, BAG1, POM121C, ACSS3, LURAP1, ATP13A2, PCDHGB6, SPATA17, GPATCH2, NYNRIN, FBXO22, TTC36, TMEM25,
POC1B-GALNT4, NDRG1, MEGF11, FBXO16, APOBEC3F, ADCY6, TPRA1, SH3RF2, KLRG2, MARVELD1, FHDC1, PROKR2, ZSCAN30, TRIM72, TMEM63C, SLC43A3, MEA1, KLHDC3, GRM4, DHRS3, CDR2L, ITSN1, FOXO3, DOCK7, CRYZL1,
SYNGR2, NONO, MCTP1, CUL3, COA8, BAG5, CDC50A, FOXG1, GRIP1, CEMP1, TADA1, PAFAH1B1, INSR, ALDH1B1, JAZF1, RWDD1, WIZ, SLC26A2, ITGA7, EHD4, NES, TRPC6, ZNF148, CRB2, MARCHF9,
PCSK5, MFAP3L, CNPY1, NDE1, RPL22, DDX60, OTUB2, AS3MT, PIK3R3, HHIPL1, CNPPD1, CCDC85C, FBXW5, C8G, BASP1, MERTK, RARA, CHCHD10, SCRT1, FJX1, CLSPN, LIN7A, DYNLL2, KCNH8, DYNC2H1,
LAMA4, KCNJ11, DENND4A, AGK, GCLC, PCCA, SYT5, LZTS3, SHD, PUS10, PEX13, CDK18, MAGEL2, FOXA2, SERTAD2, DLAT, TMEM132A, CPD, TMEM164, PACC1, ZNF385B, PEX5, LHX4, GRM7, TOX3,
CLK4, CPNE7, HPSE, MECOM, PAK2, FAAH, NSUN7, RANGAP1, PTPRF, ARHGEF5, GNAL, ZIC2, TLE2, GLI2, RAI14, FAN1, RABGAP1L, RASAL2, SCN4B, CITED2, CCDC6, NEIL1, PSMG4, NEU1, CELF3,
NCAM1, TBC1D8, NXPH1, PABIR3, PABIR2, PIP4P2, DPF3, EPS8L1, COTL1, ZFYVE26, HAUS6, NUP50, SP3, GPR137, GATA6, COPB1, NKX2-1, TIAM2, POLR2J3, NR1D2, JADE2, FAM120B, GNAQ, SLC4A2, ZMYM3,
IRX3, LAMB2, ZNF76, BDNF, OGFOD2, EEF2, RNF182, GAREM1, NDUFS7, GDAP1L1, NFE2L2, ARF3, KCNQ2, TSPAN5, GALNT4, ATOSB, TFAP2A, PCNX1, ASTN1, RNF39, ACOXL, ATP5MG, CUX2, APBB2, GPANK1,
CUL9, CSNK2B, AEBP1, DNAJC6, ESYT2, PROKR1, FBXO27, FAM171B, SLC25A6, ABL1, PIGM, NUF2, LOC100289561, CAPNS1, ZFP64, CLVS1, EDEM1, ZNF862, CHRNB4, NDST3, MPP2, DRGX, TMEM167B, KIF1C, INCA1,
LAMP5, FOXK1, DUSP10, SAMD10, HSPA1L, HSPA1A, AP1M2, MME, SGPP2, IKZF4, PCDHGB7, KLHDC8B, SREBF1, MYPOP, B3GNT3, SNX14, LRRC32, MTCL3, SURF6, HEXD, CACNB4, BICD1, KLF7, ZNF395, INTS6,
TMEM14B, ZNF668, ZNF646, SP4, POU4F3, CPPED1, TXNDC16, GPR137C, PTGFRN, TMEM14C, DYRK3, DAB1, UNC5A, ZNF629, PLD5, STX18, CFAP91, ARID5A, CTSZ, CCDC171, PTGS1, NRCAM, SCP2, PAX9, DPYD,
SLITRK4, PET117, KAT14, PARD6B, ZNF639, P3H3, EPB41L5, TNIP1, UBN1, GLYR1, ABRACL, SEMA6A, PLCXD2, NXPH3, CEBPD, CUX1, SLC39A6, RDH14, MRE11, ANKRD49, SNUPN, SLC9D1, DCUN1D2, VGLL4, SNX12,
THUMPD2, UNK, RFXANK, HOXD11, BORCS8, NETO1, FOXO4, SLX4IP, LARGE1, IRF2BP2, ATG16L2, ATOH8, NR2F2, DMRT3, AMOTL2, FRG1, UBC, KANSL1L, PTMS, MFSD12, NTRK3, HPSE2, EXD1, CHP1, TET1,
RUNX2, CDK5RAP3, RTBDN, GABBR1, CELF2, DLL1, SLC35F3, ZBTB17, CDK1, BCAT1, AFTPH, RETREG2, MNT, PROSER1, NHLRC3, KCNN2, ACBD5, SPIB, CABLES2, CLPP, PRR29, FRMD4A, TMEM39B, LDLR, RCAN1,
SMPD2, PPIL6, TMEM271, SF3B2, CEBPA, STX16, AURKAIP1, PPOX, MEIOB, TIGD5, EEF1D, RHBDD3, EWSR1, C5orf24, FLRT2, UVSSA, PRTFDC1, DOCK2, GAD2, PPM1A, PEX14, MAPK10, UST, TCEA2, SNX11,
DIPK2A, SLAIN1, KANK2, RAB6B, PSMD3, DPH1, SELENOV, CYP20A1, KAT6A, OAF, TCF21, FAM221A, RBM12, CPNE1, TRPM3, REEP4, SPAG16, FRS2, TESC, AK5, SORCS2, KMT2D, SURF2, SURF1, RAB3B,
PPP1R1A, GRB2, BRD3OS, HDGF, ST3GAL2, SGMS1, MXI1, DCLK1, PACSIN1, TMEM235, ST8SIA2, CA13, LCA5, CRLF3, PRELID3A, KCNT2, DCTN6, ATP11B, TXNDC12, TEAD4, HOXC11, CTDSP1, BTF3L4, GTPBP3, SUZ12,
SLC15A3, ADRA1A, NKAIN1, PRADC1, CCT7, ISM1, LRRC1, SLC12A5, PAMR1, ZNRF1, TTLL8, ZNF641, TNFRSF1A, PCDH7, GPR63, KDF1, PHOSPHO1, GHDC, NKX3-1, EMX1, PLS1, CBX6, RBM27, RAB4B, RASSF8,
EPS8, POLR3G, MBLAC2, USO1, SLC12A9, RSPO2, NFKBIL1, ATP6V1G2, DCAF12L1, ELOVL6, ARL6IP5, CHST3, KAT2A, GPR6, GFM1, TRAM2, EPB41, FBLN7, SLC18A3, CHAT, SMARCD3, GFRA2, EPHA3, TUBA1C, SNX18,
PKM, LFNG, KCNH2, PCDH18, AP1B1, PRSS35, CLVS2, CACNB1, RIN1, PEAK3, RAB19, MAN2A2, NKAIN3, MRPL28, VAT1, TAF3, VOPP1, PLXNA2, ELMO2, AP3S1, CDV3, POU4F2, NFIB, USP12, ZNF416
